GO term: very-long-chain enoyl-CoA reductase activity
Species: Homo sapiens
Database: Gene Ontology annotations
Description: Catalysis of the reaction: a very-long-chain 2,3-saturated fatty acyl-CoA + NADP+ = a very-long-chain (2E)-enoyl-CoA + H+ + NADPH. This reaction is the fourth (reduction) step of the four-step fatty acid elongation cycle in the endoplasmic reticulum that extends fatty acids of C-16 or longer with an additional 2-C unit.
Identifier: GO:0102758
Parent terms: is a oxidoreductase activity, acting on the CH-CH group of donors, NAD or NADP as acceptor
Aspect: molecular function
Evidence codes: IBA biological aspect of ancestor; IDA direct assay; IEA electronic annotation; IMP mutant phenotype

Genes annotated directly (2):
- TECRL (trans-2,3-enoyl-CoA reductase like): enables, IBA
- TECR (trans-2,3-enoyl-CoA reductase): enables, IDA PMID:12482854; IMP PMID:24220030; IEA; IBA
